GO term: dehydro-D-arabinono-1,4-lactone biosynthetic process
Species: Drosophila melanogaster
Database: Gene Ontology annotations
Description: The chemical reactions and pathways resulting in the formation of dehydro-D-arabinono-1,4-lactone, the gamma-lactone (5R)-3,4-dihydroxy-5-(hydroxymethyl)furan-2(5H)-one.
Identifier: GO:0070485
Synonyms: dehydro-D-arabinono-1,4-lactone anabolism; dehydro-D-arabinono-1,4-lactone biosynthesis; dehydro-D-arabinono-1,4-lactone formation; dehydro-D-arabinono-1,4-lactone synthesis
Parent terms: is a lactone biosynthetic process
Aspect: biological process
Evidence codes: ISS sequence or structural similarity

Genes annotated directly (3):
- CG18547 (uncharacterized protein): involved in, ISS
- CG12224 (uncharacterized protein): involved in, ISS
- CG3397 (uncharacterized protein): involved in, ISS
